# ACAD11

Organism: Homo sapiens
Source: miEAA, NPInter mature

microRNAs (18):
hsa-miR-1253, hsa-miR-1282, hsa-miR-1292-5p, hsa-miR-15b-3p, hsa-miR-187-3p, hsa-miR-1914-3p, hsa-miR-3148, hsa-miR-3149, hsa-miR-3163, hsa-miR-3185, hsa-miR-488-3p, hsa-miR-548c-3p, hsa-miR-554, hsa-miR-561-3p, hsa-miR-592, hsa-miR-599, hsa-miR-601, hsa-miR-922
